# Bortezomib

Organism: Homo sapiens
Source: Harmonizome dataset HMDB Metabolites of Enzymes
Set type: metabolite
Association: protein-metabolite associations by manual literature curation
Measurement: association by literature curation

Genes (9):
- PTGS1 (prostaglandin-endoperoxide synthase 1)
- CYP3A4 (cytochrome P450 family 3 subfamily A member 4)
- CYP2D6 (cytochrome P450 family 2 subfamily D member 6 (gene/pseudogene))
- CYP2C9 (cytochrome P450 family 2 subfamily C member 9)
- CYP2C19 (cytochrome P450 family 2 subfamily C member 19)
- CYP1A1 (cytochrome P450 family 1 subfamily A member 1)
- CYP1A2 (cytochrome P450 family 1 subfamily A member 2)
- SLC31A1 (solute carrier family 31 member 1)
- CYP2C8 (cytochrome P450 family 2 subfamily C member 8)

Link: http://www.hmdb.ca/metabolites/HMDB14334
